microRNA set: negative regulation of protein sumoylation
Species: Homo sapiens
Database: miEAA, miRPathDB GO Biological process mature

microRNAs (2):
hsa-miR-3162-3p, hsa-miR-150-3p
